Organism: Homo sapiens
Source: Enrichr library PFOCR Pathways 2023
Set type: genes read from a pathway figure of a published paper
Resource: https://pfocr.wikipathways.org/

Genes (10):
- AKT1 (AKT serine/threonine kinase 1)
- APC (APC regulator of Wnt signaling pathway)
- BATF (basic leucine zipper ATF-like transcription factor)
- FOXO1 (forkhead box O1)
- LCK (LCK proto-oncogene, Src family tyrosine kinase)
- MTOR (mechanistic target of rapamycin kinase)
- NFATC1 (nuclear factor of activated T cells 1)
- PDCD1 (programmed cell death 1)
- SKP2 (S-phase kinase associated protein 2)
- ZAP70 (zeta chain of T cell receptor associated protein kinase 70)

Set: PMC6237934 F1
Study: PMC6237934
